Organism: Homo sapiens
Source: Harmonizome dataset GeneRIF Biological Term Annotations
Set type: biological term
Association: gene-biological term associations from literature-supported statements describing functions of genes
Measurement: association by literature curation

Genes (24):
APOC2, B2M, CALCA, CD63, CR1, CRP, CXCL8, FGB, HLA-B, IL6, LDLR, PRNP, PTPRC, SELE, SELP, SERPINE1, SOD1, STIM1, STIP1, TFRC, TSN, TTR, VTN, ZNF174

Set: sedimentation
